miR-223-3p
Mus musculus, TargetScan Mouse

Method: predicted from conserved seed matches in 3' UTRs; 8mer sites are usually the strongest, then 7mer-m8 and 7mer-A1

Predicted targets whose best site is 7mer-1a (71):
- Abhd13 (abhydrolase domain containing 13)
- Adgrb3 (adhesion G protein-coupled receptor B3)
- Aebp2 (AE binding protein 2)
- Arfip1 (ARF interacting protein 1)
- Arhgap5 (Rho GTPase activating protein 5)
- Arpp19 (cAMP-regulated phosphoprotein 19)
- Brinp3 (bone morphogenetic protein/retinoic acid inducible neural specific 3)
- Carm1 (coactivator-associated arginine methyltransferase 1)
- Ccne1 (cyclin E1)
- Ccnt2 (cyclin T2)
- Cdh12 (cadherin 12)
- Ciao2b (cytosolic iron-sulfur assembly component 2B)
- Cnot2 (CCR4-NOT transcription complex, subunit 2)
- Cops2 (COP9 signalosome subunit 2)
- Cpeb3 (cytoplasmic polyadenylation element binding protein 3)
- Dennd6a (DENN domain containing 6A)
- Ebf3 (early B cell factor 3)
- Eif5b (eukaryotic translation initiation factor 5B)
- Emsy (EMSY, BRCA2-interacting transcriptional repressor)
- Fat1 (FAT atypical cadherin 1)
- Fgfr2 (fibroblast growth factor receptor 2)
- Fnbp1l (formin binding protein 1-like)
- Foxp1 (forkhead box P1)
- Fubp3 (far upstream element (FUSE) binding protein 3)
- G3bp1 (G3BP stress granule assembly factor 1)
- Gm10300 (predicted gene 10300)
- Gmpr (guanosine monophosphate reductase)
- Gna13 (guanine nucleotide binding protein, alpha 13)
- Golga1 (golgin A1)
- Gpm6b (glycoprotein m6b)
- Itgb1 (integrin beta 1 (fibronectin receptor beta))
- Kat6a (K(lysine) acetyltransferase 6A)
- Kdm1b (lysine (K)-specific demethylase 1B)
- Kmt2c (lysine (K)-specific methyltransferase 2C)
- Lcor (ligand dependent nuclear receptor corepressor)
- Lif (leukemia inhibitory factor)
- Maf (MAF bZIP transcription factor)
- Mafb (MAF bZIP transcription factor B)
- Marchf3 (membrane associated ring-CH-type finger 3)
- Mbnl1 (muscleblind like splicing regulator 1)
- Mga (MAX gene associated)
- Mpz (myelin protein zero)
- Naa30 (N(alpha)-acetyltransferase 30, NatC catalytic subunit)
- Orc4 (origin recognition complex, subunit 4)
- Otud4 (OTU domain containing 4)
- Plce1 (phospholipase C, epsilon 1)
- Polr3e (polymerase (RNA) III (DNA directed) polypeptide E)
- Pou2f1 (POU domain, class 2, transcription factor 1)
- Rnf145 (ring finger protein 145)
- Rnpc3 (RNA-binding region (RNP1, RRM) containing 3)
- Slc24a2 (solute carrier family 24 (sodium/potassium/calcium exchanger), member 2)
- Slc37a3 (solute carrier family 37 (glycerol-3-phosphate transporter), member 3)
- Slc39a8 (solute carrier family 39 (metal ion transporter), member 8)
- Slco1a1 (solute carrier organic anion transporter family, member 1a1)
- Smoc1 (SPARC related modular calcium binding 1)
- Snai2 (snail family zinc finger 2)
- Sox6 (SRY (sex determining region Y)-box 6)
- St3gal6 (ST3 beta-galactoside alpha-2,3-sialyltransferase 6)
- Stam (signal transducing adaptor molecule (SH3 domain and ITAM motif) 1)
- Styx (serine/threonine/tyrosine interaction protein)
- Tcerg1 (transcription elongation regulator 1 (CA150))
- Tnni3k (TNNI3 interacting kinase)
- Tnrc6b (trinucleotide repeat containing 6b)
- Trim3 (tripartite motif-containing 3)
- Vmp1 (vacuole membrane protein 1)
- Vti1a (vesicle transport through interaction with t-SNAREs 1A)
- Wasl (WASP like actin nucleation promoting factor)
- Zbtb18 (zinc finger and BTB domain containing 18)
- Zeb1 (zinc finger E-box binding homeobox 1)
- Zfand5 (zinc finger, AN1-type domain 5)
- Zfx (zinc finger protein X-linked)

Predicted targets whose best site is 7mer-m8 (102):
- Adgrg6 (adhesion G protein-coupled receptor G6)
- Ankrd17 (ankyrin repeat domain 17)
- Ankrd40 (ankyrin repeat domain 40)
- Arid1a (AT-rich interaction domain 1A)
- Atp1b1 (ATPase, Na+/K+ transporting, beta 1 polypeptide)
- Atxn1 (ataxin 1)
- Btbd1 (BTB domain containing 1)
- Cd2ap (CD2-associated protein)
- Cdyl (chromodomain protein, Y chromosome-like)
- Celf1 (CUGBP, Elav-like family member 1)
- Celf2 (CUGBP, Elav-like family member 2)
- Cenpm (centromere protein M)
- Clvs1 (clavesin 1)
- Cpne4 (copine IV)
- Crebzf (CREB/ATF bZIP transcription factor)
- Crim1 (cysteine rich transmembrane BMP regulator 1)
- Csnk1g1 (casein kinase 1, gamma 1)
- Ctsl (cathepsin L)
- Cux1 (cut-like homeobox 1)
- Dera (deoxyribose-phosphate aldolase)
- Derl1 (Der1-like domain family, member 1)
- Dnaja1 (DnaJ heat shock protein family (Hsp40) member A1)
- Edc3 (enhancer of mRNA decapping 3)
- Efna1 (ephrin A1)
- Eif1ad (eukaryotic translation initiation factor 1A domain containing)
- Elp4 (elongator acetyltransferase complex subunit 4)
- Fa2h (fatty acid 2-hydroxylase)
- Fam120c (family with sequence similarity 120, member C)
- Fam168a (family with sequence similarity 168, member A)
- Fignl2 (fidgetin-like 2)
- Foxo3 (forkhead box O3)
- Frmd4a (FERM domain containing 4A)
- G0s2 (G0/G1 switch gene 2)
- Gm9887 (predicted gene 9887)
- Hhex (hematopoietically expressed homeobox)
- Hlf (HLF transcription factor, PAR bZIP family)
- Hsp90b1 (heat shock protein 90, beta (Grp94), member 1)
- Hspa1b (heat shock protein family A (Hsp70) member 1B)
- Inip (INTS3 and NABP interacting protein)
- Inpp5b (inositol polyphosphate-5-phosphatase B)
- Kcnq1 (potassium voltage-gated channel, subfamily Q, member 1)
- Kif21b (kinesin family member 21B)
- Lmln (leishmanolysin-like (metallopeptidase M8 family))
- Map1b (microtubule-associated protein 1B)
- Map2k6 (mitogen-activated protein kinase kinase 6)
- Mkln1 (muskelin 1, intracellular mediator containing kelch motifs)
- Mtpn (myotrophin)
- Mybl1 (Myb proto-oncogene like 1)
- Myo5b (myosin VB)
- Naa50 (N(alpha)-acetyltransferase 50, NatE catalytic subunit)
- Ndnf (neuron-derived neurotrophic factor)
- Nfib (nuclear factor I/B)
- Nlrp3 (NLR family, pyrin domain containing 3)
- Pde4d (phosphodiesterase 4D, cAMP specific)
- Phactr4 (phosphatase and actin regulator 4)
- Phlpp1 (PH domain and leucine rich repeat protein phosphatase 1)
- Plagl2 (pleiomorphic adenoma gene-like 2)
- Ppp1r12b (protein phosphatase 1, regulatory subunit 12B)
- Ppp1r3a (protein phosphatase 1, regulatory subunit 3A)
- Ppp2r3a (protein phosphatase 2, regulatory subunit B'', alpha)
- Prdm1 (PR domain containing 1, with ZNF domain)
- Prdx2 (peroxiredoxin 2)
- Prpf39 (pre-mRNA processing factor 39)
- Rab22a (RAB22A, member RAS oncogene family)
- Ralgps2 (Ral GEF with PH domain and SH3 binding motif 2)
- Rap2a (RAS related protein 2a)
- Rbm20 (RNA binding motif protein 20)
- Rc3h1 (RING CCCH (C3H) domains 1)
- Rdh10 (retinol dehydrogenase 10 (all-trans))
- Relch (RAB11 binding and LisH domain, coiled-coil and HEAT repeat containing)
- Rorb (RAR-related orphan receptor beta)
- Rprd1b (regulation of nuclear pre-mRNA domain containing 1B)
- Scaf8 (SR-related CTD-associated factor 8)
- Scn1a (sodium channel, voltage-gated, type I, alpha)
- Scn2a (sodium channel, voltage-gated, type II, alpha)
- Scn3a (sodium channel, voltage-gated, type III, alpha)
- Sgms2 (sphingomyelin synthase 2)
- Slain2 (SLAIN motif family, member 2)
- Slc23a2 (solute carrier family 23 (nucleobase transporters), member 2)
- Slc26a7 (solute carrier family 26, member 7)
- Slc35f1 (solute carrier family 35, member F1)
- Smurf2 (SMAD specific E3 ubiquitin protein ligase 2)
- Snx12 (sorting nexin 12)
- Sox11 (SRY (sex determining region Y)-box 11)
- Srgap3 (SLIT-ROBO Rho GTPase activating protein 3)
- Srp19 (signal recognition particle 19)
- Stk39 (serine/threonine kinase 39)
- Tbx5 (T-box 5)
- Tet3 (tet methylcytosine dioxygenase 3)
- Tmem47 (transmembrane protein 47)
- Tmem64 (transmembrane protein 64)
- Trpv2 (transient receptor potential cation channel, subfamily V, member 2)
- Uhmk1 (U2AF homology motif (UHM) kinase 1)
- Uqcc1 (ubiquinol-cytochrome c reductase complex assembly factor 1)
- Usp6nl (USP6 N-terminal like)
- Wbp1l (WW domain binding protein 1 like)
- Wdr26 (WD repeat domain 26)
- Xpo4 (exportin 4)
- Ypel1 (yippee like 1)
- Zbtb10 (zinc finger and BTB domain containing 10)
- Zc3h14 (zinc finger CCCH type containing 14)
- Zfhx3 (zinc finger homeobox 3)

Predicted targets whose best site is 8mer (151):
Phf20l1 Fbxo25 Baz1a Rras2 Septin6 Mpv17l2 Ss18 Agmo Pknox1 Xcr1 Ulk2 Msi2 Eva1a F3 Sh3pxd2b Tshz3 Aco1 Nfat5 Syncrip Casq2 Tmem229a Adamts18 Fam199x Usp40 Rabep1
Fgf6 Gtpbp8 Sacs Olfm1 Vamp2 Neto1 Atxn10 Tspan7 Cdk17 Atp7a Nefh Tmem170 Pak3 Fbxo46 Cers6 Fbxw7 Arvcf Srek1 Ptbp2 Purb Igf1r Dmac2l Calb1 Hs3st1 Srpk2
Fbxo8 Smlr1 Bet1l Cbfb Gpr22 Mamld1 Septin8 Rcn2 Nelfa Armc1 Ttc9 Kpna3 Pdzd8 Pik3c2a Ago3 Wdr62 Cbx5 Dlgap1 Actr1a Pkp4 Frk Ube2a Slc4a4 Zbtb9 Pds5b
Adcy7 Cnep1r1 Jmy Mcmbp Map4 Prpf38a Elk1 Gpr62 Rabgap1 Alcam Trpm4 Pag1 Calml4 Smarcd1 Albfm1 Nfia Gstz1 Siah1a Treml2 Lmo2 Cyb5rl Gm9938 Phip Gpr155 Zcchc14
Ube2q2 Mboat2 4732440D04Rik Armcx1 Tmc3 Acsl3 Dmrt2 Anks1b Septin11 Apool Dusp2 Tent5d Wwtr1 Slc8a1 Papolg Mon2 Cep68 Dennd5b Inpp4a Mmp16 Sp3 Dpf3 Rab8b Trmt5 Tnfsf15
Tgfbr3 Rasa1 Sft2d2 Pura Rhob Flrt1 Tmprss11e Mef2c Acvr2a Brpf3 Lelp1 Tent5a Spred1 Hipk2 Tnfrsf19 Napepld Spata13 Myh10 Rps6kb1 H1f1 Rnf34 Dcn Pkn2 Plekhh1 Rubcnl
Atp2b1
